Organism: Mus musculus
Source: miEAA, GO Annotations indirect mature

microRNAs (16):
mmu-miR-466l-5p, mmu-miR-1198-5p, mmu-miR-297c-5p, mmu-miR-297b-5p, mmu-miR-466d-5p, mmu-miR-297a-5p, mmu-miR-511-3p, mmu-miR-466e-5p, mmu-miR-466a-5p, mmu-miR-881-3p, mmu-miR-466p-5p, mmu-miR-3099-3p, mmu-miR-466i-5p, mmu-miR-1187, mmu-miR-466k, mmu-miR-681

microRNA set: double-strand break repair via synthesis-dependent strand annealing (GO:0045003)
